negative regulation of Wnt signaling pathway (GO:0030178)
Mus musculus, miEAA, GO Annotations indirect mature

microRNAs (120):
mmu-miR-3095-3p mmu-miR-292a-5p mmu-miR-669b-5p mmu-miR-143-5p mmu-miR-3968 mmu-miR-466e-5p mmu-miR-669k-3p mmu-miR-466i-5p mmu-miR-27a-3p mmu-miR-133a-3p mmu-miR-410-3p mmu-miR-3109-3p mmu-miR-1912-3p mmu-miR-681 mmu-miR-26a-5p mmu-miR-7025-5p mmu-miR-1903 mmu-miR-210-3p mmu-miR-214-3p mmu-miR-1894-5p mmu-miR-425-5p mmu-miR-185-5p mmu-miR-17-5p mmu-miR-106a-5p mmu-miR-329-3p
mmu-miR-27b-3p mmu-miR-9-5p mmu-miR-3473c mmu-miR-196a-5p mmu-miR-669a-3-3p mmu-miR-301b-3p mmu-miR-3064-5p mmu-miR-882 mmu-miR-466l-5p mmu-miR-3110-5p mmu-miR-126a-5p mmu-miR-19b-3p mmu-miR-344e-3p mmu-miR-466k mmu-miR-3065-5p mmu-miR-30e-5p mmu-miR-290a-5p mmu-miR-690 mmu-miR-5626-3p mmu-miR-134-5p mmu-miR-1198-5p mmu-miR-466q mmu-miR-3069-3p mmu-miR-1955-3p mmu-miR-3083-5p
mmu-miR-669c-3p mmu-miR-758-3p mmu-miR-29b-3p mmu-miR-3473a mmu-miR-541-5p mmu-miR-33-5p mmu-miR-200b-3p mmu-miR-669a-3p mmu-miR-20a-5p mmu-miR-692 mmu-miR-200c-3p mmu-miR-129-5p mmu-miR-16-5p mmu-miR-215-5p mmu-miR-362-3p mmu-miR-344f-5p mmu-miR-138-5p mmu-miR-7220-5p mmu-miR-129-1-3p mmu-miR-3971 mmu-miR-761 mmu-miR-466a-5p mmu-miR-1258-5p mmu-miR-467f mmu-miR-672-3p
mmu-miR-466i-3p mmu-miR-135a-5p mmu-miR-3093-3p mmu-miR-21a-5p mmu-miR-15a-5p mmu-miR-466f-3p mmu-miR-125a-3p mmu-miR-129-2-3p mmu-miR-7018-5p mmu-miR-504-5p mmu-miR-3470b mmu-miR-5125 mmu-miR-377-3p mmu-miR-7b-5p mmu-miR-155-5p mmu-miR-342-3p mmu-miR-128-3p mmu-miR-1192 mmu-miR-466p-5p mmu-miR-669h-3p mmu-miR-181a-5p mmu-miR-6998-3p mmu-miR-686 mmu-miR-1896 mmu-miR-344d-3p
mmu-miR-3085-3p mmu-miR-124-3p mmu-miR-223-3p mmu-let-7b-5p mmu-miR-335-3p mmu-miR-493-3p mmu-miR-511-3p mmu-miR-34b-5p mmu-miR-709 mmu-miR-741-3p mmu-miR-1187 mmu-miR-669o-3p mmu-miR-3099-3p mmu-miR-363-5p mmu-miR-452-3p mmu-miR-466d-5p mmu-miR-24-3p mmu-miR-3076-5p mmu-let-7a-5p mmu-miR-495-3p
